Organism: Homo sapiens
Source: MSigDB 2026.2.Hs, GO biological process

Members (103):
- ACTN2 (actinin alpha 2)
- ADAM23 (ADAM metallopeptidase domain 23)
- ADRA2A (adrenoceptor alpha 2A)
- AGT (angiotensinogen)
- ANK3 (ankyrin 3)
- ATF4 (activating transcription factor 4)
- ATP1A2 (ATPase Na+/K+ transporting subunit alpha 2)
- B2M (beta-2-microglobulin)
- BIN1 (bridging integrator 1)
- CACNA1F (calcium voltage-gated channel subunit alpha1 F)
- CALCA (calcitonin related polypeptide alpha)
- CALM1 (calmodulin 1)
- CALM2 (calmodulin 2)
- CALM3 (calmodulin 3)
- CAMK2D (calcium/calmodulin dependent protein kinase II delta)
- CASQ2 (calsequestrin 2)
- CAV1 (caveolin 1)
- CAV3 (caveolin 3)
- CBARP (CACN subunit beta associated regulatory protein)
- COMMD1 (copper metabolism domain containing 1)
- CRBN (cereblon)
- CRHR1 (corticotropin releasing hormone receptor 1)
- EPO (erythropoietin)
- EPPIN (epididymal peptidase inhibitor)
- FKBP1B (FKBP prolyl isomerase 1B)
- FMR1 (fragile X messenger ribonucleoprotein 1)
- GABRE (gamma-aminobutyric acid type A receptor subunit epsilon)
- GOPC (golgi associated PDZ and coiled-coil motif containing)
- GPR35 (G protein-coupled receptor 35)
- GSTO1 (glutathione S-transferase omega 1)
- HAMP (hepcidin antimicrobial peptide)
- HCRT (hypocretin neuropeptide precursor)
- HES1 (hes family bHLH transcription factor 1)
- HTR1B (5-hydroxytryptamine receptor 1B)
- HTR2A (5-hydroxytryptamine receptor 2A)
- INPP5K (inositol polyphosphate-5-phosphatase K)
- ISCU (iron-sulfur cluster assembly enzyme)
- KCNE1 (potassium voltage-gated channel subfamily E regulatory subunit 1)
- KCNE2 (potassium voltage-gated channel subfamily E regulatory subunit 2)
- KCNE3 (potassium voltage-gated channel subfamily E regulatory subunit 3)
- KCNE5 (potassium voltage-gated channel subfamily E regulatory subunit 5)
- KCNH2 (potassium voltage-gated channel subfamily H member 2)
- KCNQ1 (potassium voltage-gated channel subfamily Q member 1)
- KCNRG (potassium channel regulator)
- LGI1 (leucine rich glioma inactivated 1)
- LILRB1 (leukocyte immunoglobulin like receptor B1)
- LILRB2 (leukocyte immunoglobulin like receptor B2)
- MCUB (mitochondrial calcium uniporter dominant negative subunit beta)
- MIR1-1 (microRNA 1-1)
- MIR103A1 (microRNA 103a-1)
- MIR192 (microRNA 192)
- MIR200C (microRNA 200c)
- MIR208A (microRNA 208a)
- MIR208B (microRNA 208b)
- MIR212 (microRNA 212)
- MIR24-1 (microRNA 24-1)
- MIR26A1 (microRNA 26a-1)
- MIR29B1 (microRNA 29b-1)
- MIR30D (microRNA 30d)
- MIR328 (microRNA 328)
- MIR34A (microRNA 34a)
- MIR424 (microRNA 424)
- MIR448 (microRNA 448)
- MIR499A (microRNA 499a)
- MMP9 (matrix metallopeptidase 9)
- MRLN (myoregulin)
- NEDD4 (NEDD4 E3 ubiquitin protein ligase)
- NEDD4L (NEDD4 like E3 ubiquitin protein ligase)
- NOS1 (nitric oxide synthase 1)
- NTSR1 (neurotensin receptor 1)
- OSR1 (odd-skipped related transcription factor 1)
- PACSIN3 (protein kinase C and casein kinase substrate in neurons 3)
- PCSK9 (proprotein convertase subtilisin/kexin type 9)
- PLN (phospholamban)
- PPP3CA (protein phosphatase 3 catalytic subunit alpha)
- PPP3CB (protein phosphatase 3 catalytic subunit beta)
- PPP3CC (protein phosphatase 3 catalytic subunit gamma)
- PPP3R1 (protein phosphatase 3 regulatory subunit B, alpha)
- PPP3R2 (protein phosphatase 3 regulatory subunit B, beta)
- PRKCE (protein kinase C epsilon)
- PTK2B (protein tyrosine kinase 2 beta)
- PXK (PX domain containing serine/threonine kinase like)
- RGS4 (regulator of G protein signaling 4)
- SEMG1 (semenogelin 1)
- SESTD1 (SEC14 and spectrin domain containing 1)
- SLC26A5 (solute carrier family 26 member 5)
- SLC30A1 (solute carrier family 30 member 1)
- SLN (sarcolipin)
- STC1 (stanniocalcin 1)
- STK39 (serine/threonine kinase 39)
- TCAF2 (TRPM8 channel associated factor 2)
- TGFB1 (transforming growth factor beta 1)
- TLR9 (toll like receptor 9)
- TMBIM6 (transmembrane BAX inhibitor motif containing 6)
- UBQLN1 (ubiquilin 1)
- UBR3 (ubiquitin protein ligase E3 component n-recognin 3)
- UCP2 (uncoupling protein 2)
- VDAC1 (voltage dependent anion channel 1)
- WNK1 (WNK lysine deficient protein kinase 1)
- WNK4 (WNK lysine deficient protein kinase 4)
- WWP2 (WW domain containing E3 ubiquitin protein ligase 2)
- YWHAE (tyrosine 3-monooxygenase/tryptophan 5-monooxygenase activation protein epsilon)
- YWHAQ (tyrosine 3-monooxygenase/tryptophan 5-monooxygenase activation protein theta)

Set: GOBP_NEGATIVE_REGULATION_OF_MONOATOMIC_ION_TRANSPORT
negative regulation of monoatomic ion transport
Exact source: GO:0043271
